meiotic metaphase chromosome alignment
Rattus norvegicus, Gene Ontology annotations

A chromosome localization process whereby chromosomes are positioned in a specific order and orientation at the metaphase plate (spindle equator), during meiotic chromosome segregation. This alignment ensures that each daughter cell will receive the correct number of chromosomes during cell division.

Identifier: GO:0051311
Synonyms: metaphase plate congression during meiosis
Parent terms: is a metaphase chromosome alignment; is a meiotic cell cycle process; part of meiotic chromosome segregation
Child terms with annotated genes: meiotic metaphase I homologous chromosome alignment (3); attachment of meiotic spindle microtubules to kinetochore (1)
Aspect: biological process
Evidence codes: ISO sequence orthology

Genes annotated directly (2):
- Septin1 (septin 1): acts upstream of or within, ISO
- Cenpv (centromere protein V): acts upstream of or within, ISO

Further genes annotated to more specific terms (4):
- Brca2 (BRCA2, DNA repair associated)
- Knl1 (kinetochore scaffold 1)
- Mlh1 (mutL homolog 1)
- Zwint (ZW10 interacting kinetochore protein)
